# Ruvbl2 (RuvB-like AAA ATPase 2)

Organism: Mus musculus
Source: TransmiR v3, ChIP-seq

Level 1: binding at a predicted promoter (1):
- mmu-mir-6236

Level 2: binding at a promoter supported by high-throughput data (1):
- mmu-mir-7073
